Pathway: docosahexaenoate metabolites biosynthesis
Species: Homo sapiens
Database: Biocyc, Enrichment Map gene sets
Identifier: PWY-8400

Genes (7):
GPX4 EPHX3 PTGS2 ALOX5 CYP2D6 ALOX15 ALOX12
